microRNA set: negative regulation of insulin secretion
Species: Mus musculus
Database: miEAA, miRPathDB GO Biological process mature

microRNAs (5):
mmu-miR-151-3p, mmu-miR-1a-3p, mmu-miR-206-3p, mmu-miR-378b, mmu-miR-463-3p
